Organism: Homo sapiens
Source: ChEA3 tissue library, prostate
Content: genes co-expressed with the factor in samples of this tissue

Co-expressed genes (300):
RBAK, ANKIB1, RBM27, MED23, ZNF92, SMAD5, ZNF304, ZNF800, ZNF41, MIER3, CAND1, CDC40, PANK3, ZNF17, SMARCAD1, DPY19L4, CCNT1, ZNF184, LEMD3, RBM12B, ZNF148, DCUN1D4, ZNF805, ZNF845, CHM,
SCYL2, ZBTB33, RAPGEF6, PLEKHF2, ZFP62, ZHX1, ZNF138, NBN, FRS2, CUL4B, LMBRD2, ZNF322, ZNF256, CTDSPL2, DCUN1D1, KPNA4, RANBP6, ZNF443, PRKCI, RINT1, PRKAA1, SOCS4, ZUP1, ZNF398, NEK4,
WASHC4, LYSMD3, ZNF107, RMP64, WRN, ZBTB11, RLIM, DNAJC13, WDR36, ZNF175, ZBTB6, USP9X, ASCC3, RBM12, PLEKHA8, GABPA, FNIP1, POLA1, GRPEL2, REST, TOMM70, CUL5, TMED7, NUP153, ZNF510,
PURB, ZNF658, XRN2, SMC5, CRNKL1, VCPIP1, TAF2, JADE3, INTS2, USP37, UMAD1, KLHL11, FXR1, ZNF134, HSF2, MED13, ZBTB41, NUDT21, ZNF484, CDC50A, FBXW11, ZNF823, CLTC, RRM2B, KLHDC10,
SAMTOR, FAM76B, UBTD2, SP3, THAP5, PRP4K, CD2AP, IBTK, FHIP1A, CEP120, MATR3, TBC1D23, USP38, AZIN1, CHMP2B, RB1CC1, OSGIN2, FAM199X, ZNF770, ZNF451, RAD21, WASL, GPBP1, FYTTD1, VEZT,
PGGT1B, MFAP3, SELENOI, SNX13, CEP97, ZNF420, UBE4A, PRKDC, VPS41, DCP2, LMBR1, TYW1, SLC25A46, ZNF654, CPEB4, ZNF146, C21orf91, BLTP3B, ZBTB1, CSNK1A1, KLHL9, ARFGEF2, GSK3B, ZNF525, TRIM23,
WDR44, PREPL, SEC24B, EIF1AX, ELMOD2, CLTRN, ICE1, G3BP1, FAM3C, ELAPOR2, MTNAP1, ZNF252P, ITCH, AHCTF1, ZNF749, AC026348.1, MAPK1, POLR2B, SP4, PRRC1, PHF6, ZNF112, TOPBP1, NT5C3A, API5,
ADNP2, SERINC1, ZBTB34, ZNF736, RHOT1, ZNF28, CD164, PAXBP1, ATP6V1A, VIRMA, NFXL1, FEM1B, LARP4, NR1D2, RPAP3, AGGF1, ZC2HC1A, CHIC1, DHX40, TXLNG, NUS1, PRPF39, NPAT, UFL1, KBTBD2,
GBE1, ALG10, SLU7, NFYA, SEC24A, WWP1, ACBD3, PNPLA8, PMS2P3, ARPP19, GTF3C3, TBK1, AP3M2, NAA50, FCHO2, RMND5A, ANKMY2, ZNF260, OSBPL11, EXOC1, ZSCAN9, ZNF24, SLC30A6, ETNK1, MAL2,
NEDD1, ZNF543, IPO7, BAG4, PPP4R3B, UBR3, RB1, PTPN11, ZBED8L, ZNF449, ZNF627, CNOT1, PARG, SYNJ1, SUZ12, AQR, ZNF680, KLHL15, APPL1, IQCB1, SOCS6, STAG1, TFAM, HCFC2, MFN1,
PEX1, TPP2, EXOC5, AASDH, OTUD6B, TMF1, COPB1, GNA13, ZBTB26, AP1AR, AP5M1, SPCS3, RRAGD, MMGT1, INTS8, ATR, WDR75, NKRF, SMU1, DDX50, CLINT1, ACAP2, NR3C2, CNST, STAU2,
ETAA1, POT1, RLIG1, LIN54, MTX3, CDK14, HEATR1, CCDC126, PIK3CA, FAM13B, C3orf38, UBR2, ARFGEF1, SNX14, UHMK1, RC3H2, VPS37A, KIAA1143, FIGNL1, UBR5, GTPBP10, LNPK, FBXO38, PLRG1, ZNF678

Transcription factor: ZNF12 (zinc finger protein 12)
